Gene list: zinc ion homeostasis (GO:0055069)
Species: Caenorhabditis elegans
Database: WormEnrichr library GO Biological Process AutoRIF
Set type: genes linked to the term through PubMed papers that mention both

Genes (9):
cdf-1 cdf-2 hsp-16.2 hsp-60 prdx-2 skn-1 sod-1 sur-7 ttm-1
